Organism: Saccharomyces cerevisiae
Source: YeastEnrichr library InterPro Domains 2019
Set type: genes whose proteins contain a domain or belong to a family

Genes (16):
CCL1, CLB1, CLB2, CLB3, CLB4, CLB5, CLB6, CLN1, CLN2, CLN3, CTK2, PCL1, PCL2, PCL5, PCL9, SSN8

Gene set: Cyclin, N-terminal
